Organism: Homo sapiens
Source: miEAA, miRTarBase mature

microRNAs (72):
- hsa-miR-494-3p
- hsa-miR-519d-3p
- hsa-miR-548aw
- hsa-miR-551b-5p
- hsa-miR-6813-3p
- hsa-miR-4295
- hsa-miR-519a-3p
- hsa-miR-106b-5p
- hsa-miR-526b-3p
- hsa-miR-6838-5p
- hsa-miR-4517
- hsa-miR-20a-5p
- hsa-miR-301b-3p
- hsa-miR-519b-3p
- hsa-miR-377-3p
- hsa-miR-497-5p
- hsa-miR-340-5p
- hsa-miR-301a-3p
- hsa-miR-130a-3p
- hsa-miR-510-3p
- hsa-miR-208b-3p
- hsa-miR-15a-5p
- hsa-miR-199a-5p
- hsa-miR-4721
- hsa-miR-330-3p
- hsa-miR-4432
- hsa-miR-3613-3p
- hsa-miR-454-3p
- hsa-miR-181a-5p
- hsa-miR-8485
- hsa-miR-20b-5p
- hsa-miR-548f-5p
- hsa-miR-548az-5p
- hsa-miR-195-5p
- hsa-miR-548t-5p
- hsa-miR-371b-5p
- hsa-miR-3065-5p
- hsa-miR-19b-3p
- hsa-miR-1468-3p
- hsa-miR-125a-5p
- hsa-miR-130b-3p
- hsa-miR-3151-3p
- hsa-miR-128-3p
- hsa-miR-3658
- hsa-miR-106a-5p
- hsa-miR-519c-3p
- hsa-miR-3200-3p
- hsa-miR-499a-5p
- hsa-miR-3666
- hsa-miR-6890-3p
- hsa-miR-3192-3p
- hsa-miR-548aj-5p
- hsa-miR-548g-5p
- hsa-miR-545-3p
- hsa-miR-93-5p
- hsa-miR-548x-5p
- hsa-miR-3616-3p
- hsa-miR-4512
- hsa-miR-1226-5p
- hsa-miR-15b-5p
- hsa-miR-8087
- hsa-miR-208a-3p
- hsa-miR-19a-3p
- hsa-miR-335-5p
- hsa-miR-16-5p
- hsa-miR-142-3p
- hsa-miR-8063
- hsa-miR-424-5p
- hsa-miR-4762-3p
- hsa-miR-17-5p
- hsa-miR-373-5p
- hsa-miR-616-5p

microRNA set: ARHGAP12
